# GCM2 (GCM transcription factor 2)

Organism: Homo sapiens
Source: TFLink, small- and large-scale evidence

Targets (2):
CASR, PTH
